Organism: Homo sapiens
Source: Enrichr library PFOCR Pathways 2023
Set type: genes read from a pathway figure of a published paper
Resource: https://pfocr.wikipathways.org/

Genes (19):
SLC2A5, APOE, MX1, BHLHE40, RUNX1, SALL1, PMEPA1, CX3CR1, TREM2, CSF1R, MAFB, IRF7, SERPINF1, IRF8, CTSH, MIA, P2RY12, MEF2C, TYROBP

Gene set: PMC6377292 F1
Study: PMC6377292
